# GO0065004 protein dna complex assembly

Organism: Mus musculus
Source: miEAA, miRWalk GO mature

microRNAs (8):
mmu-miR-324-3p, mmu-mir-132, mmu-miR-190a-5p, mmu-miR-26a-5p, mmu-miR-132-3p, mmu-miR-17-5p, mmu-miR-181a-5p, mmu-miR-340-5p
